palmitoleyl hydrolase activity
Drosophila melanogaster, Gene Ontology annotations

Catalysis of a hydrolase reaction that removes a palmitoleyl moiety, a 16-carbon monounsaturated fatty acid (C16:1), from some substrate.

Identifier: GO:1990699
Parent terms: is a carboxylic ester hydrolase activity
Aspect: molecular function
Evidence codes: IEA electronic annotation; ISS sequence or structural similarity

Genes annotated directly (1):
- Notum (notum): enables, IEA; ISS
